GO term: voltage-gated proton channel activity
Species: Xenopus tropicalis
Database: Gene Ontology annotations
Description: Enables the transmembrane transfer of a proton by a voltage-gated channel. A voltage-gated channel is a channel whose open state is dependent on the voltage across the membrane in which it is embedded.
Identifier: GO:0030171
Synonyms: voltage gated proton channel activity; voltage-dependent proton channel activity
Parent terms: is a proton channel activity; is a voltage-gated monoatomic cation channel activity
Aspect: molecular function
Evidence codes: IBA biological aspect of ancestor; IEA electronic annotation; ISS sequence or structural similarity

Genes annotated directly (1):
- hvcn1 (hydrogen voltage gated channel 1): enables, IEA; ISS; IBA
